Gene list: blockage
Species: Homo sapiens
Database: Harmonizome dataset GeneRIF Biological Term Annotations
Set type: biological term
Association: gene-biological term associations from literature-supported statements describing functions of genes
Measurement: association by literature curation

Genes (89):
A2M, AFP, AGER, AKT1, ANGPTL3, APP, ASAH1, BCAS2, BCL2, BID, BLM, BRF1, CALM2, CCL2, CCNB1, CCND1, CCNE1, CCR2, CCR5, CD274, CD44, CD59, CD9, CDKN1A, CDKN2A,
CXCR2, ESRRB, EWSR1, EZH2, F2, FGFR2, FST, GAS6, GRIN2A, GSK3B, HDAC6, HIF1A, HK2, HNF1A, IL10, IL17RA, IRAK1, IRF7, ITGB4, ITGB5, KCND3, KCNH2, LYN, MAP3K5, MAPK1,
MAPT, MCM4, MFGE8, MIR151A, MYC, MYD88, NFKB1, NLRP12, NOX1, NOXA1, PDCD1, PIK3CG, PLK1, POLK, POSTN, PTEN, PTP4A3, RELA, RHOC, RPA1, RPSA, SCN5A, SH3PXD2B, SLC11A2, SLC29A1,
STAT3, TAGLN, THBS1, TLR3, TLR4, TLR9, TNF, TP53, TRPC6, UBE2D3, VCAM1, VDAC1, WRN, XIAP
